oligodendrocyte cell fate specification (GO:0021778)
Danio rerio, FishEnrichr library GO Biological Process GeneRIF

Set type: genes linked to the term through PubMed papers that mention both

Genes (16):
- cdkn1ca (cyclin dependent kinase inhibitor 1Ca)
- dla (deltaA)
- dld (deltaD)
- erbb2 (erb-b2 receptor tyrosine kinase 2)
- erbb3a (erb-b2 receptor tyrosine kinase 3a)
- fbxw7 (F-box and WD repeat domain containing 7)
- hdac1 (histone deacetylase 1)
- nkx2.2a (NK2 homeobox 2a)
- notch1a (notch receptor 1a)
- olig2 (oligodendrocyte lineage transcription factor 2)
- rest (RE1-silencing transcription factor)
- shha (sonic hedgehog signaling molecule a)
- sim1a (SIM bHLH transcription factor 1a)
- sox9a (SRY-box transcription factor 9a)
- sox9b (SRY-box transcription factor 9b)
- tcf3a (transcription factor 3a)
